# PE(20:1(11Z)/P-18:1(11Z))

Organism: Homo sapiens
Source: Harmonizome dataset HMDB Metabolites of Enzymes
Set type: metabolite
Association: protein-metabolite associations by manual literature curation
Measurement: association by literature curation

Genes (42):
ABHD4, ATP10A, ATP10B, ATP10D, ATP11A, ATP11B, ATP11C, ATP8A1, ATP8A2, ATP8B1, ATP8B2, ATP8B3, ATP8B4, ATP9A, CEPT1, NAPEPLD, PEBP1, PEBP4, PEMT, PISD, PLA2G10, PLA2G12B, PLA2G1B, PLA2G2D, PLA2G2E,
PLA2G2F, PLA2G3, PLA2G4A, PLA2G4B, PLA2G5, PLA2G6, PLD1, PLD2, PLD3, PLD4, PLSCR1, PLSCR2, PLSCR3, PLSCR4, PLSCR5, PLTP, SELENOI

Link: http://www.hmdb.ca/metabolites/HMDB09281
